# ZFR

Organism: Homo sapiens
Source: miEAA, miRTarBase mature

microRNAs (8):
- hsa-miR-3120-3p
- hsa-miR-34a-5p
- hsa-miR-376a-5p
- hsa-miR-4760-5p
- hsa-miR-484
- hsa-miR-545-3p
- hsa-miR-5700
- hsa-miR-8061
